Organism: Canis lupus familiaris
Source: Gene Ontology annotations
Aspect: biological process
Evidence codes: IBA biological aspect of ancestor; IEA electronic annotation; ISS sequence or structural similarity

Genes annotated directly (2):
- SOX9 (SRY-box transcription factor 9): involved in, ISS
- TBXT (T-box transcription factor T): involved in, IEA; IBA

Genes annotated directly: involved in, IBA; IEA (15):
TBX19, TBR1, DHH, TBX15, TBX10, TBX20, APC, IHH, TBX5, TBX21, TBX6, TBX1, APC2, TBX4, MGA

Genes annotated directly: involved in, IEA (5):
EOMES, SHH, TBX18, TBX2, TBX3

Further genes annotated to more specific terms (14):
SOX17, SMAD4, POU4F1, POU3F2, MNX1, OLIG2, GSC, ISL2, PRDM12, FOXI3, MYL2, ASCL1, ISL1, SIX2

GO term: cell fate specification
The cellular developmental process involved in cell fate commitment in which the cell is designated to follow a developmental path, unless they receive extrinsic cues that direct an alternative fate.
Identifier: GO:0001708
Parent terms: is a cellular developmental process; part of cell fate commitment
Child terms with annotated genes: endodermal cell fate specification (2); mesodermal cell fate specification (1); epidermal cell fate specification (1); glial cell fate specification (1); muscle cell fate specification (1); neuron fate specification (8); stem cell fate specification (2)
